Set: PMC2746238__F2
Species: Homo sapiens
Database: Harmonizome dataset PFOCR Pathway Figure Associations 2023
Description: Induction of autoimmunity by pristane and other naturally-occurring hydrocarbons (Pathway Figure Optical Character Recognition, )
Study: PMC2746238
Link: https://pfocr.wikipathways.org/figures/PMC2746238__F2.html
Set type: pathway

Genes (8):
CCR2 MYD88 TBK1 TLR3 TLR4 TLR7 TLR8 TLR9
